phosphatidylinositol trisphosphate phosphatase activity
Homo sapiens, Harmonizome dataset GO Molecular Function Annotations 2023

Catalysis of the reaction: phosphatidylinositol trisphosphate + H2O = phosphatidylinositol bisphosphate + phosphate. (Gene Ontology, GO_0034594)

Link: http://amigo.geneontology.org/amigo/term/GO:0034594
Set type: molecular function
Association: gene-molecular function associations from curated gene annotations
Measurement: association by literature curation

Genes (7):
- INPPL1 (inositol polyphosphate phosphatase like 1)
- PTEN (phosphatase and tensin homolog)
- INPP5J (inositol polyphosphate-5-phosphatase J)
- INPP5K (inositol polyphosphate-5-phosphatase K)
- TPTE (transmembrane phosphatase with tensin homology)
- INPP5D (inositol polyphosphate-5-phosphatase D)
- TPTE2 (transmembrane phosphoinositide 3-phosphatase and tensin homolog 2)
